GO term: cytoplasmic SCF ubiquitin ligase complex
Species: Dictyostelium discoideum
Database: Gene Ontology annotations
Description: A ubiquitin ligase complex, located in the cytoplasm, in which a cullin from the Cul1 subfamily and a RING domain protein form the catalytic core; substrate specificity is conferred by a Skp1 adaptor and an F-box protein. SCF complexes are involved in targeting proteins for degradation by the proteasome. The best characterized complexes are those from yeast and mammals (with core subunits named Cdc53/Cul1, Rbx1/Hrt1/Roc1).
Identifier: GO:0043223
Synonyms: cytoplasmic cullin complex; cytoplasmic SCF complex; cytoplasmic Skp1/Cul1/F-box protein complex
Parent terms: is a cytoplasmic ubiquitin ligase complex; is a SCF ubiquitin ligase complex
Aspect: cellular component
Evidence codes: IDA direct assay; IEA electronic annotation

Genes annotated directly (5):
- DDB_G0292312 (hypothetical protein): part of, IDA PMID:25341530
- fpaB-2 (cytosolic glycoprotein FP21): is active in, IDA PMID:25341530 | part of, IEA
- fpaA (cytosolic glycoprotein FP21): is active in, IDA PMID:25341530 | part of, IEA
- culE (cullin E): part of, IDA PMID:25341530
- fpaB-1 (cytosolic glycoprotein FP21): is active in, IDA PMID:25341530 | part of, IEA
